Organism: Mus musculus (genes given as human orthologs)
Source: Harmonizome dataset MPO Gene-Phenotype Associations
Set type: phenotype
Association: gene-phenotype associations from phenotyping studies of knockout mice
Measurement: association by various assays depending on phenotype

Genes (47):
ABCA1, ABCA4, ABCB4, ADH7, AKR1A1, AKR1B1, BCO1, CD320, CLDN16, CYP24A1, CYP27A1, CYP7A1, DGAT1, FGF23, FOLR1, GALNT3, GC, KCP, KL, LASP1, LRAT, MTHFD1, MTHFS, PHEX, PITPNA,
PLTP, RARG, RBP1, RBP2, RBP4, RBP7, RDH16, RGN, RHO, SIK3, SLC19A3, SLC23A1, SLC23A2, SLC34A1, SLC34A2, SLC34A3, STRA6, TGIF1, TRPV5, TTPA, TTR, VDR

Gene list: abnormal vitamin homeostasis
anomaly in the processes involved in the maintenance of an internal equilibrium of organic substances found in food and are not synthesized by the body and are necessary in trace amounts for normal metabolic function (Mammalian Phenotype Ontology, MP_0004019)
Link: http://www.informatics.jax.org/searches/Phat.cgi?id=MP:0004019
